Stratum basale cleavage
Homo sapiens, Human Phenotype Ontology gene annotations

Cleavage within the epidermal keratinocytes, which is the innermost layer of the epidermis and consists of proliferating cells that give rise to the outer layers of the epidermis.

Identifier: HP:0034193
Synonyms: Blistering with cleavage within basal keratinocytes; Cleavage within the basal keratinocyte layer
Parent terms: is a Intra-epidermal blistering

Genes with this phenotype in their diseases (4):
- KRT5 (keratin 5): Generalized Severe Epidermolysis Bullosa Simplex 2A (OMIM:619555, 1/1); epidermolysis bullosa simplex 1A, generalized severe (OMIM:131760, 7/7)
- KRT14 (keratin 14): epidermolysis bullosa simplex 1D, generalized, intermediate or severe, autosomal recessive (OMIM:601001, 3/3); epidermolysis bullosa simplex 1C, localized (OMIM:131800, 1/1); epidermolysis bullosa simplex 1A, generalized severe (OMIM:131760, 7/7)
- PLEC (plectin): Epidermolysis Bullosa Simplex 5D with Nail Dystrophy (OMIM:616487, 2/2)
- ITGB4 (integrin subunit beta 4): epidermolysis bullosa, junctional 5A, intermediate (OMIM:619816, 1/1)
